# cranium (part 2 of 2)

Organism: Mus musculus
Source: Alliance of Genome Resources curated wild-type expression
Aspect: anatomical structure
Further genes annotated only to more specific terms: 1103

Genes expressed here, continued:
- Lap3: (TS22, RNA in situ) PMID:14681479
- Ryk: (TS22, RNA in situ) PMID:14681479
- Ift20: (TS25, immunohistochemistry) PMID:34128978
- Etv5: (TS23, RNA in situ) PMID:21267068
- Efna1 (ephrin A1): (TS22, RNA in situ) PMID:14681479
- Polr2h: (TS22, RNA in situ) PMID:14681479
- Gtf2e1 (general transcription factor II E, polypeptide 1 (alpha subunit)): (TS22, RNA in situ) PMID:14681479
- Acsbg1: (TS22, RNA in situ) PMID:14681479
- Dlx5: (TS20, RNA in situ) PMID:7907794; (TS22, RNA in situ) PMID:14681479
- Ndufs6 (NADH:ubiquinone oxidoreductase core subunit S6): (TS22, RNA in situ) PMID:14681479
- Oplah (5-oxoprolinase (ATP-hydrolysing)): (TS28, knock-in reporter) PMID:24194600
- Btg3: (TS22, RNA in situ) PMID:14681479
- Kcnj6: (TS22, RNA in situ) PMID:14681479; (TS22, RNA in situ) PMID:17953485
- Ndrg2: (TS22, RNA in situ) PMID:14681479
- Asb4: (TS22, RNA in situ) PMID:14681479
- Mdh1: (TS22, RNA in situ) PMID:14681479
- Ctps1: (TS22, RNA in situ) PMID:14681479
- Mgat2: (TS22, RNA in situ) PMID:14681479
- Dusp7: (TS22, RNA in situ) PMID:14681479
- Nkx3-2 (NK3 homeobox 2): (TS22, RNA in situ) PMID:14681479
- Ucma: (TS28, northern) PMID:17707622; (TS27, northern) PMID:17707622
- Smim11: (TS22, RNA in situ) PMID:14681479
- Zfand5: (TS22, RNA in situ) PMID:14681479
- H6pd: (TS22, RNA in situ) PMID:14681479
- Pikfyve: (TS22, RNA in situ) PMID:14681479
- Atp6v0e: (TS22, RNA in situ) PMID:14681479
- Dars1: (TS22, RNA in situ) PMID:14681479
- Rflna: (TS23, RNA in situ) PMID:21267068
- Prkcz: (TS22, RNA in situ) PMID:14681479
- Sostdc1 (sclerostin domain containing 1): (TS27, knock-in reporter) PMID:23994639
- Ephb2 (Eph receptor B2): (TS26, knock-in reporter) PMID:23129351
- Npr2: (TS23, RNA in situ) PMID:21267068; (TS22, RNA in situ) PMID:14681479
- Gale: (TS22, RNA in situ) PMID:14681479
- Uqcrc2: (TS22, RNA in situ) PMID:14681479
- Cbfb: (TS22, RNA in situ) PMID:14681479
- Tars1: (TS22, RNA in situ) PMID:14681479
- Snai1: (TS22, RNA in situ) PMID:14681479
- Nkx2-1: (TS22, RNA in situ) PMID:14681479
- Cox7c: (TS22, RNA in situ) PMID:14681479
- Ano1 (anoctamin 1, calcium activated chloride channel): (TS22, RNA in situ) PMID:14681479
- Cth: (TS22, RNA in situ) PMID:14681479; (TS23, RNA in situ) PMID:21267068
- Prr5l: (TS23, RNA in situ) PMID:21267068
- Dip2a: (TS22, RNA in situ) PMID:14681479
- Gaa: (TS22, RNA in situ) PMID:14681479
- Rtn2: (TS22, RNA in situ) PMID:14681479
- Gstp1 (glutathione S-transferase, pi 1): (TS22, RNA in situ) PMID:14681479
- Epha4: (TS21, immunohistochemistry) PMID:14516691
- Col9a2: (TS23, RNA in situ) PMID:21267068
- Gch1: (TS22, RNA in situ) PMID:14681479
- Nme1: (TS22, RNA in situ) PMID:14681479
- Smoc2: (TS20, RNA in situ) PMID:22152679
- Otx1: (TS22, RNA in situ) PMID:17953485; (TS22, RNA in situ) PMID:14681479
- Gan (giant axonal neuropathy): (TS22, RNA in situ) PMID:14681479
- Mapk6: (TS22, RNA in situ) PMID:14681479
- Frzb: (TS25, RNA in situ) PMID:9178261
- Slc36a2: (TS22, RNA in situ) PMID:14681479
- Bcl11b: (TS24, immunohistochemistry) PMID:25511173
- Atp8a1: (TS22, RNA in situ) PMID:14681479
- Mpo: (TS22, RNA in situ) PMID:14681479
- Taldo1: (TS22, RNA in situ) PMID:14681479
- Pla2g2e: (TS22, RNA in situ) PMID:14681479
- Taf1d: (TS22, RNA in situ) PMID:14681479
- Neo1: (TS25, RNA in situ) PMID:9441666; (TS26, RNA in situ) PMID:9441666; 2 more
- Slc38a10: (TS22, RNA in situ) PMID:14681479
- Slc35h1: (TS22, RNA in situ) PMID:14681479
- Rpn1: (TS22, RNA in situ) PMID:14681479
- Zbtb20: (TS22, RNA in situ) PMID:14681479; (TS22, RNA in situ) PMID:17953485
- Pip5k1a: (TS22, RNA in situ) PMID:14681479
- Tgds: (TS22, RNA in situ) PMID:14681479
- Matn3: (TS23, RNA in situ) PMID:21267068
- Sod2: (TS22, RNA in situ) PMID:14681479
- Me3: (TS22, RNA in situ) PMID:14681479
- Aass: (TS22, RNA in situ) PMID:14681479
- Srm: (TS22, RNA in situ) PMID:14681479
- Cars1 (cysteinyl-tRNA synthetase 1): (TS22, RNA in situ) PMID:14681479
- Foxc2: (TS20, immunohistochemistry) PMID:33667029; (TS20, RNA in situ) PMID:33667029; 1 more
- Hs3st3a1: (TS22, RNA in situ) PMID:14681479
- Ssr2: (TS23, RNA in situ) PMID:21267068
- Stk25: (TS22, RNA in situ) PMID:14681479
- Cdkn1c: (TS22, RNA in situ) PMID:14681479
- Kcnn4: (TS22, RNA in situ) PMID:14681479
- Syncrip: (TS22, RNA in situ) PMID:14681479
- Cnot1: (TS22, RNA in situ) PMID:14681479
- Golga4 (golgin A4): (TS22, RNA in situ) PMID:14681479
- Atp6v0a1: (TS22, RNA in situ) PMID:14681479
- Inppl1: (TS22, RNA in situ) PMID:14681479
- Atp5f1a: (TS22, RNA in situ) PMID:14681479
- Lrrc42: (TS23, RNA in situ) PMID:21267068
- Col5a2: (TS20, RNA in situ) PMID:1297453
- Wnt9a: (TS22, RNA in situ) PMID:14681479
- Tcf7: (TS22, RNA in situ) PMID:14681479
- Amd1: (TS22, RNA in situ) PMID:14681479
- Tmem119: (TS23, RNA in situ) PMID:21267068
- Crtc2: (TS22, RNA in situ) PMID:14681479
- Adcy9: (TS22, RNA in situ) PMID:14681479
- Aspa: (TS22, RNA in situ) PMID:14681479
- Serpinh1: (TS24, RNA in situ) PMID:9853961
- Marchf3: (TS28, knock-in reporter) PMID:24194600
- Dpyd: (TS22, RNA in situ) PMID:14681479
- Pafah1b2: (TS22, RNA in situ) PMID:14681479
- Pycr1: (TS22, RNA in situ) PMID:14681479
- Slc27a1: (TS22, RNA in situ) PMID:14681479
- Foxl2: (TS27, RT-PCR) PMID:26134413; (TS28, western) PMID:26134413; 2 more
- Plcd1: (TS22, RNA in situ) PMID:14681479
- Irx1: (TS22, RNA in situ) PMID:14681479
- Gpi1: (TS22, RNA in situ) PMID:14681479
- Lpp: (TS28, knock-in reporter) PMID:24194600
- Cant1: (TS22, RNA in situ) PMID:14681479
- Tlx2: (TS22, RNA in situ) PMID:14681479
- Uncx: (TS22, RNA in situ) PMID:14681479
- Cops2: (TS22, RNA in situ) PMID:14681479
- Ndufb8: (TS22, RNA in situ) PMID:14681479
- Lztr1: (TS22, RNA in situ) PMID:14681479
- Adam12: (TS24, RNA in situ) PMID:9622634; (TS21, RNA in situ) PMID:9622634
- Pfkl (phosphofructokinase, liver, B-type): (TS22, RNA in situ) PMID:14681479
- Bckdhb: (TS22, RNA in situ) PMID:14681479
- Qdpr: (TS22, RNA in situ) PMID:14681479
- Tap1: (TS22, RNA in situ) PMID:14681479
- Hmgcl: (TS22, RNA in situ) PMID:14681479
- Dgkg: (TS22, RNA in situ) PMID:14681479
- Pcdha: (TS22, RNA in situ) PMID:14681479
- Itga4: (TS22, RNA in situ) PMID:14681479
- Hpgds: (TS22, RNA in situ) PMID:14681479
- Prpf40a: (TS22, RNA in situ) PMID:14681479
- Plp2: (TS23, RNA in situ) PMID:21267068
- Selenom: (TS23, RNA in situ) PMID:21267068
- Jun: (TS22, RNA in situ) PMID:14681479
- Pgk1: (TS22, RNA in situ) PMID:14681479
- Tmed3: (TS23, RNA in situ) PMID:21267068
- Oat: (TS22, RNA in situ) PMID:14681479
- Creb3l1: (TS20, RNA in situ) PMID:11685542
- Abcf2: (TS22, RNA in situ) PMID:14681479
- Tgfbi (transforming growth factor, beta induced): (TS21, RNA in situ) PMID:10913330; (TS23, RNA in situ) PMID:12963107
- Fzd6: (TS22, RNA in situ) PMID:14681479
- Acat2: (TS22, RNA in situ) PMID:14681479
- Tacr1 (tachykinin receptor 1): (TS22, RNA in situ) PMID:14681479
- Pfas (phosphoribosylformylglycinamidine synthase (FGAR amidotransferase)): (TS22, RNA in situ) PMID:14681479
- Epb41l1: (TS23, RNA in situ) PMID:21267068
- Cox6c: (TS22, RNA in situ) PMID:14681479
- Ndufb3: (TS22, RNA in situ) PMID:14681479
- Ca11: (TS22, RNA in situ) PMID:14681479
- Gtf2ird1: (TS20, immunohistochemistry) PMID:12971990
- Spcs2: (TS22, RNA in situ) PMID:14681479
- Dkk4: (TS22, RNA in situ) PMID:14681479
- Fgf18 (fibroblast growth factor 18): (TS22, RNA in situ) PMID:14681479; (TS25, RNA in situ) PMID:11900978
- Pde3a: (TS23, RNA in situ) PMID:21267068; (TS22, RNA in situ) PMID:14681479
- Slc25a21: (TS22, RNA in situ) PMID:14681479
- Klf4: (TS23, RNA in situ) PMID:21267068
- Aff4: (TS22, RNA in situ) PMID:14681479
- Ptprv (protein tyrosine phosphatase receptor type V): (TS22, RNA in situ) PMID:15042706; (TS28, knock-in reporter) PMID:15042706; 1 more
- Acp1 (acid phosphatase 1, soluble): (TS22, RNA in situ) PMID:14681479
- Polr1a: (TS22, RNA in situ) PMID:14681479
- Kdelr2: (TS23, RNA in situ) PMID:21267068
- Matn1 (matrilin 1, cartilage matrix protein): (TS23, RNA in situ) PMID:21267068
- Mtap: (TS23, RNA in situ) PMID:21267068
- Msx2: (TS21, RNA in situ) PMID:1358591
- Aldoa: (TS22, RNA in situ) PMID:14681479
- Mmp9: (TS23, RNA in situ) PMID:21267068
- Apoe: (TS22, RNA in situ) PMID:14681479
- St6galnac6 (ST6 (alpha-N-acetyl-neuraminyl-2,3-beta-galactosyl-1,3)-N-acetylgalactosaminide alpha-2,6-sialyltransferase 6): (TS22, RNA in situ) PMID:14681479
- Pts: (TS22, RNA in situ) PMID:14681479
- Aprt: (TS22, RNA in situ) PMID:14681479
- Serf2: (TS23, RNA in situ) PMID:21267068
- Akap8: (TS22, RNA in situ) PMID:14681479
- Tgm2: (TS22, RNA in situ) PMID:14681479
- Pard6g: (TS23, RNA in situ) PMID:21267068
- Nbl1: (TS28, RNase protection) PMID:9831647
- Prickle1: (TS20, immunohistochemistry) PMID:34434215; (TS23, immunohistochemistry) PMID:34434215
- Pomt2 (protein-O-mannosyltransferase 2): (TS22, RNA in situ) PMID:14681479
- Pola2: (TS22, RNA in situ) PMID:14681479
- Pcyt2: (TS22, RNA in situ) PMID:14681479
- Dbn1: (TS28, knock-in reporter) PMID:24194600
- Smc2: (TS22, RNA in situ) PMID:14681479
- Entpd6: (TS22, RNA in situ) PMID:14681479
- E2f6: (TS22, RNA in situ) PMID:14681479
- Hagh: (TS22, RNA in situ) PMID:14681479
- Galnt18: (TS22, RNA in situ) PMID:14681479
- Nkx2-4: (TS22, RNA in situ) PMID:14681479
- Optn: (TS22, RNA in situ) PMID:17953485; (TS22, RNA in situ) PMID:14681479
- Maoa: (TS22, RNA in situ) PMID:14681479
- Scd2: (TS22, RNA in situ) PMID:14681479
- Col11a1: (TS23, RNA in situ) PMID:21267068
- Scg2: (TS22, RNA in situ) PMID:14681479
- Pofut2: (TS22, RNA in situ) PMID:14681479
- Memo1: (TS23, knock-in reporter) PMID:26746790
- Arhgap11a (Rho GTPase activating protein 11A): (TS22, RNA in situ) PMID:14681479
- Aldh9a1: (TS22, RNA in situ) PMID:14681479
- Pole3: (TS22, RNA in situ) PMID:14681479
- Abcd1: (TS22, RNA in situ) PMID:14681479
- Sp7: (TS26, immunohistochemistry) PMID:34128978
- Enpp2: (TS24, RNA in situ) PMID:9853961; (TS22, RNA in situ) PMID:10473125
- Gcnt1: (TS22, RNA in situ) PMID:14681479; (TS23, RNA in situ) PMID:21267068
- Lpl: (TS22, RNA in situ) PMID:14681479
- Adamts19: (TS23, RNA in situ) PMID:21267068
- Msmo1: (TS22, RNA in situ) PMID:14681479
- Thbs2: (TS23, immunohistochemistry) PMID:9705966
- Txndc12: (TS22, RNA in situ) PMID:14681479
- Bmpr1b: (TS20, RNA in situ) PMID:7750489
- Tenm2: (TS22, RNA in situ) PMID:14681479; (TS22, RNA in situ) PMID:17953485
- Eno3 (enolase 3, beta muscle): (TS22, RNA in situ) PMID:14681479
- Ets2: (TS24, RNase protection) PMID:8596630; (TS22, RNA in situ) PMID:14681479
- Slc35a4 (solute carrier family 35, member A4): (TS23, RNA in situ) PMID:21267068
- P4ha3: (TS22, RNA in situ) PMID:14681479
- Naga: (TS22, RNA in situ) PMID:14681479
- Foxc1: (TS20, RNA in situ) PMID:33667029; (TS20, immunohistochemistry) PMID:33667029
- Col24a1: (TS23, RNA in situ) PMID:12874293; (TS24, RNA in situ) PMID:12874293; 1 more
- Gsn: (TS22, RNA in situ) PMID:14681479
- Foxd3: (TS22, RNA in situ) PMID:14681479
- Atp5mf: (TS22, RNA in situ) PMID:14681479
- Fgf14: (TS22, RNA in situ) PMID:14681479; (TS22, RNA in situ) PMID:17953485
- En1: (TS22, RNA in situ) PMID:14681479
- Ndufa5: (TS22, RNA in situ) PMID:14681479
- Suclg1: (TS22, RNA in situ) PMID:14681479
- Hsd17b10: (TS22, RNA in situ) PMID:14681479
- Ndufa6: (TS22, RNA in situ) PMID:14681479
- Podxl: (TS22, RNA in situ) PMID:14681479
- Tbk1: (TS22, RNA in situ) PMID:14681479
- Rspo1: (TS25, RNA in situ) PMID:17035101; (TS23, RNA in situ) PMID:17035101
- Chkb: (TS22, RNA in situ) PMID:14681479
- Pamr1 (peptidase domain containing associated with muscle regeneration 1): (TS23, RNA in situ) PMID:21267068
- Ak3: (TS22, RNA in situ) PMID:14681479
- Acsl1: (TS22, RNA in situ) PMID:14681479
- Atf6b: (TS22, RNA in situ) PMID:14681479
- Llgl1: (TS22, RNA in situ) PMID:14681479
- Plk4: (TS23, RNA in situ) PMID:21267068
- Aldh1a2 (aldehyde dehydrogenase family 1, subfamily A2): (TS22, RNA in situ) PMID:14681479
- Shh (sonic hedgehog signaling molecule): (TS22, RNA in situ) PMID:14681479
- Tmem97: (TS23, RNA in situ) PMID:21267068
- Papss1: (TS22, RNA in situ) PMID:14681479
- Ndufa9: (TS22, RNA in situ) PMID:14681479
- Hmbs: (TS22, RNA in situ) PMID:14681479
- Krit1: (TS26, RNA in situ) PMID:12204286
- B3gat3 (beta-1,3-glucuronyltransferase 3): (TS22, RNA in situ) PMID:14681479
- Six2: (TS20, RNA in situ) PMID:18570229
- Stil: (TS22, RNA in situ) PMID:14681479
- Uros: (TS22, RNA in situ) PMID:14681479
- Spp1: (TS22, immunohistochemistry) PMID:7785919; (TS24, RNA in situ) PMID:12135917
- Ctnna1 (catenin alpha 1): (TS22, RNA in situ) PMID:14681479
- Gli3 (GLI-Kruppel family member GLI3): (TS22, RNA in situ) PMID:8150204
- Apba2: (TS22, RNA in situ) PMID:14681479
- Psmc3: (TS22, RNA in situ) PMID:14681479
- Me2: (TS22, RNA in situ) PMID:14681479
- Wdpcp: (TS28, RT-PCR) PMID:34225660
- Fabp3: (TS22, RNA in situ) PMID:14681479; (TS23, RNA in situ) PMID:21267068
- Galnt5: (TS22, RNA in situ) PMID:14681479
- Slc27a6: (TS22, RNA in situ) PMID:14681479
- Odc1: (TS22, RNA in situ) PMID:14681479
- S100b: (TS22, RNA in situ) PMID:14681479
- Stmn3: (TS22, RNA in situ) PMID:14681479
- Ndel1: (TS22, RNA in situ) PMID:14681479
- Myom1: (TS22, RNA in situ) PMID:14681479
- Wnt10b (WNT family member 10B): (TS22, RNA in situ) PMID:14681479
- Glb1 (galactosidase, beta 1): (TS22, RNA in situ) PMID:14681479
- Etv6: (TS22, RNA in situ) PMID:14681479
- Spi1: (TS22, RNA in situ) PMID:14681479
- Wnt8a (WNT family member 8A): (TS22, RNA in situ) PMID:14681479
- Haus6: (TS22, RNA in situ) PMID:14681479
- Acan: (TS23, RNA in situ) PMID:21267068
- Urod: (TS22, RNA in situ) PMID:14681479
- Atp5po: (TS22, RNA in situ) PMID:14681479
- Pbk: (TS22, RNA in situ) PMID:14681479
- Plcd3: (TS22, RNA in situ) PMID:14681479
- Acsl5: (TS22, RNA in situ) PMID:14681479
- Dct: (TS22, RNA in situ) PMID:14681479
- Fth1: (TS22, RNA in situ) PMID:14681479
- Ak5: (TS22, RNA in situ) PMID:14681479
- Impa2: (TS22, RNA in situ) PMID:14681479
- Mif: (TS22, RNA in situ) PMID:14681479
- Pi4k2a: (TS22, RNA in situ) PMID:14681479
- Usp16: (TS22, RNA in situ) PMID:14681479
- Srpx: (TS23, RNA in situ) PMID:21267068
- Slc1a5: (TS22, RNA in situ) PMID:14681479
- Tcf4: (TS22, RNA in situ) PMID:14681479
- Cnmd (chondromodulin): (TS21, RNA in situ) PMID:11680695
- Tmem54: (TS22, RNA in situ) PMID:14681479
- Tmod3: (TS22, RNA in situ) PMID:14681479
- Nr2f6: (TS22, RNA in situ) PMID:14681479
- Trip10: (TS23, RNA in situ) PMID:21267068
- Cyp26b1: (TS22, RNA in situ) PMID:14681479
- Siah1b: (TS22, RNA in situ) PMID:14681479
- Svop: (TS22, RNA in situ) PMID:14681479
- Ptgis: (TS22, RNA in situ) PMID:14681479
- Nr4a2: (TS22, RNA in situ) PMID:14681479
- Cyp4f13: (TS22, RNA in situ) PMID:14681479
- Adh7: (TS22, RNA in situ) PMID:14681479
- Trmt112: (TS24, RNA in situ) PMID:22685353
- Hars1: (TS22, RNA in situ) PMID:14681479
- Gpx8: (TS22, RNA in situ) PMID:14681479
- Cyb561d2: (TS23, RNA in situ) PMID:21267068
- Rnaset2a (ribonuclease T2A): (TS22, RNA in situ) PMID:14681479
- Adar: (TS22, RNA in situ) PMID:14681479
- Auts2: (TS22, RNA in situ) PMID:14681479
- Rsph1: (TS22, RNA in situ) PMID:14681479
- Tm7sf3: (TS22, RNA in situ) PMID:14681479
- Hes6: (TS22, RNA in situ) PMID:14681479
- Sned1: (TS25, RNA in situ) PMID:15162516
- Pak1: (TS22, RNA in situ) PMID:14681479
- Pkm (pyruvate kinase, muscle): (TS22, RNA in situ) PMID:14681479
- Lypla1 (lysophospholipase 1): (TS22, RNA in situ) PMID:14681479
- Inmt: (TS22, RNA in situ) PMID:14681479
- Nagk: (TS22, RNA in situ) PMID:14681479
- Dtna: (TS21, immunohistochemistry) PMID:15261837
- Enc1: (TS22, RNA in situ) PMID:14681479
- Dld: (TS22, RNA in situ) PMID:14681479
- Btf3: (TS22, RNA in situ) PMID:14681479
- Qars1: (TS22, RNA in situ) PMID:14681479
- Chad: (TS22, RNA in situ) PMID:26077908
- Amacr: (TS22, RNA in situ) PMID:14681479
- Slc26a2: (TS22, RNA in situ) PMID:26077908; (TS22, RNA in situ) PMID:14681479
- Otp: (TS22, RNA in situ) PMID:14681479
- Inpp4a: (TS22, RNA in situ) PMID:14681479
- Ahcyl1: (TS22, RNA in situ) PMID:14681479
- Myod1: (TS22, RNA in situ) PMID:14681479
- Rarg: (TS23, RNA in situ) PMID:21267068
- Hmgn1 (high mobility group nucleosomal binding domain 1): (TS22, RNA in situ) PMID:14681479
- Atp6v1e1: (TS22, RNA in situ) PMID:14681479
- Gmds: (TS22, RNA in situ) PMID:14681479
- Pgam1: (TS22, RNA in situ) PMID:14681479
- Elk3 (ETS transcription factor ELK3): (TS22, RNA in situ) PMID:14681479
- Mthfd2: (TS22, RNA in situ) PMID:14681479
- Atp5f1d: (TS22, RNA in situ) PMID:14681479
- Ddah2: (TS22, RNA in situ) PMID:14681479
- Grin1: (TS22, RNA in situ) PMID:17953485; (TS22, RNA in situ) PMID:14681479
- Fbn1: (TS22, RNA in situ) PMID:34321999
- Erg: (TS22, RNA in situ) PMID:14681479
- Fam114a1: (TS23, RNA in situ) PMID:21267068
- Ndufa7: (TS22, RNA in situ) PMID:14681479
- Pax7: (TS22, RNA in situ) PMID:14681479; (TS22, RNA in situ) PMID:17953485
- Cpz: (TS22, RNA in situ) PMID:14681479
- Chst13: (TS26, RNA in situ) PMID:15953540; (TS22, RNA in situ) PMID:15953540
- Itgb5: (TS22, RNA in situ) PMID:11936189; (TS25, RNA in situ) PMID:11936189
- Ganab: (TS22, RNA in situ) PMID:14681479
- Pou3f1: (TS22, RNA in situ) PMID:14681479
- Ppp1r14b: (TS23, RNA in situ) PMID:21267068
- Vdac2 (voltage-dependent anion channel 2): (TS22, RNA in situ) PMID:14681479
- Slc32a1 (solute carrier family 32 (GABA vesicular transporter), member 1): (TS22, RNA in situ) PMID:14681479
- Pthlh: (TS27, knock-in reporter) PMID:16355280
- Lmo2: (TS22, RNA in situ) PMID:14681479
- P4ha2: (TS22, RNA in situ) PMID:14681479
- Smpd1: (TS22, RNA in situ) PMID:14681479
- Tff2: (TS22, RNA in situ) PMID:14681479
- Ndufs2: (TS22, RNA in situ) PMID:14681479
- Fbln5: (TS23, RNA in situ) PMID:21267068
- Syne1: (TS22, RNA in situ) PMID:14681479
- Cnih2: (TS22, RNA in situ) PMID:14681479
- Rrm2: (TS22, RNA in situ) PMID:14681479
- Nxn: (TS28, knock-in reporter) PMID:24194600
- Fgf1: (TS22, RNA in situ) PMID:14681479
- Extl3 (exostosin-like glycosyltransferase 3): (TS22, RNA in situ) PMID:14681479
- Tyrp1: (TS22, RNA in situ) PMID:14681479
- Cited2 (Cbp/p300-interacting transactivator, with Glu/Asp-rich carboxy-terminal domain, 2): (TS22, RNA in situ) PMID:14681479
- Nr2e1: (TS22, RNA in situ) PMID:14681479; (TS22, RNA in situ) PMID:17953485
- Tpi1: (TS22, RNA in situ) PMID:14681479
- Comt: (TS22, RNA in situ) PMID:14681479
- Smad9: (TS24, knock-in reporter) PMID:16765933
- Cdk4: (TS22, RNA in situ) PMID:14681479
- Inpp5a: (TS22, RNA in situ) PMID:14681479
- Pycr2: (TS22, RNA in situ) PMID:14681479
- Foxp2: (TS21, immunohistochemistry) PMID:26969076; (TS20, immunohistochemistry) PMID:26969076; 1 more
- Thrsp: (TS22, RNA in situ) PMID:14681479
- Tnni3: (TS22, RNA in situ) PMID:14681479
- Runx3 (runt related transcription factor 3): (TS21, RNA in situ) PMID:14516670; (TS22, RNA in situ) PMID:14681479
- Gstm2: (TS22, RNA in situ) PMID:14681479
- Hepacam: (TS22, RNA in situ) PMID:14681479; (TS22, RNA in situ) PMID:17953485
- C1galt1: (TS22, RNA in situ) PMID:14681479
- Cat: (TS22, RNA in situ) PMID:14681479
- Atp5mg: (TS22, RNA in situ) PMID:14681479
- Cdk14: (TS22, RNA in situ) PMID:14681479
- Elovl6: (TS22, RNA in situ) PMID:14681479
- Gys1: (TS22, RNA in situ) PMID:14681479
- Jarid2: (TS22, RNA in situ) PMID:14681479
- Amd2: (TS22, RNA in situ) PMID:14681479
- Epcam: (TS22, RNA in situ) PMID:14681479
- Pcp4l1: (TS28, knock-in reporter) PMID:24194600
- Pgam2: (TS22, RNA in situ) PMID:14681479
- Prdx3: (TS22, RNA in situ) PMID:14681479
- Slc16a3: (TS22, RNA in situ) PMID:14681479
- Ca3: (TS22, RNA in situ) PMID:14681479; (TS23, RNA in situ) PMID:21267068
- Ppox: (TS22, RNA in situ) PMID:14681479
- Pik3cb: (TS22, RNA in situ) PMID:14681479
- Crb1 (crumbs family member 1, photoreceptor morphogenesis associated): (TS22, RNA in situ) PMID:14681479
- Slc35e3: (TS23, RNA in situ) PMID:21267068
- Plod2: (TS22, RNA in situ) PMID:14681479
- Pcyt1a: (TS22, RNA in situ) PMID:14681479
- Ccnh: (TS23, RNA in situ) PMID:21267068
- Myb: (TS22, RNA in situ) PMID:14681479
- Pds5a: (TS22, RNA in situ) PMID:14681479
- Gli2: (TS22, RNA in situ) PMID:8150204
- Cmas: (TS22, RNA in situ) PMID:14681479
- Fcsk: (TS22, RNA in situ) PMID:14681479
- Arhgap24: (TS23, RNA in situ) PMID:21267068
- Pld3: (TS22, RNA in situ) PMID:14681479
- Lif: (TS27, RNase protection) PMID:7689430
- Fh1: (TS22, RNA in situ) PMID:14681479
- Tff1: (TS22, RNA in situ) PMID:14681479
- Ppa1: (TS23, RNA in situ) PMID:21267068; (TS22, RNA in situ) PMID:14681479
- Rnf121: (TS28, knock-in reporter) PMID:24194600
- Pitx1: (TS22, RNA in situ) PMID:14681479
- Kars1: (TS22, RNA in situ) PMID:14681479
- Acaca: (TS22, RNA in situ) PMID:14681479
- Pold1: (TS22, RNA in situ) PMID:14681479
- Ube2e1: (TS22, RNA in situ) PMID:22783725; (TS23, RNA in situ) PMID:21267068
- Psap: (TS22, RNA in situ) PMID:14681479
- Rnf149: (TS22, RNA in situ) PMID:14681479
- Art1: (TS22, RNA in situ) PMID:14681479
- Gucy1a1: (TS22, RNA in situ) PMID:14681479
- Strn4: (TS28, knock-in reporter) PMID:24194600
- Cyp3a11: (TS23, RNA in situ) PMID:21267068; (TS22, RNA in situ) PMID:14681479
- Preb: (TS20, RNA in situ) PMID:10704286; (TS22, RNA in situ) PMID:10704286
- Zfp521: (TS23, RNA in situ) PMID:19095088
- Isl1: (TS23, knock-in reporter) PMID:23906961
- Polr2l: (TS22, RNA in situ) PMID:14681479
- Tal1: (TS22, immunohistochemistry) PMID:8118024
- Idh1: (TS22, RNA in situ) PMID:14681479
- Ext1: (TS22, RNA in situ) PMID:14681479
- Lypla2 (lysophospholipase 2): (TS22, RNA in situ) PMID:14681479
- Fzd2: (TS22, RNA in situ) PMID:17953485; (TS22, RNA in situ) PMID:14681479
- Ak2: (TS22, RNA in situ) PMID:14681479
- Sem1: (TS22, RNA in situ) PMID:14681479
- Stk26: (TS22, RNA in situ) PMID:14681479
- Sdhb: (TS22, RNA in situ) PMID:14681479
- Ldb3: (TS22, RNA in situ) PMID:14681479
- Me1: (TS22, RNA in situ) PMID:14681479
- Rora: (TS22, RNA in situ) PMID:14681479; (TS22, RNA in situ) PMID:17953485
- Cul4a: (TS28, knock-in reporter) PMID:24194600
- Spdef: (TS22, RNA in situ) PMID:14681479
- Gnpnat1: (TS24, RNA in situ) PMID:10777580; (TS22, RNA in situ) PMID:14681479
- Pdhb (pyruvate dehydrogenase (lipoamide) beta): (TS22, RNA in situ) PMID:14681479
- Ptprt: (TS22, RNA in situ) PMID:14681479; (TS22, RNA in situ) PMID:17953485
- Pigq: (TS22, RNA in situ) PMID:14681479
- Slc25a3: (TS22, RNA in situ) PMID:14681479
- Vim: (TS22, RNA in situ) PMID:14681479; (TS23, RNA in situ) PMID:7720210
- Kpna4: (TS22, RNA in situ) PMID:14681479
- Chst5: (TS22, RNA in situ) PMID:14681479
- Cdk1: (TS22, RNA in situ) PMID:14681479
- Faap100: (TS23, RNA in situ) PMID:21267068
- Ctnna2: (TS22, RNA in situ) PMID:14681479
- Ets1: (TS22, RNA in situ) PMID:14681479
- Fpgs: (TS22, RNA in situ) PMID:14681479
- Vipr2: (TS22, RNA in situ) PMID:14681479
- Aadac (arylacetamide deacetylase): (TS22, RNA in situ) PMID:14681479
- Maz: (TS22, RNA in situ) PMID:14681479
- Vps13c: (TS28, knock-in reporter) PMID:24194600
- Hprt1: (TS22, RNA in situ) PMID:14681479
- Gja1: (TS22, RNA in situ) PMID:14681479
- Aldh7a1: (TS22, RNA in situ) PMID:14681479
- Kif5a: (TS22, RNA in situ) PMID:14681479
- Gsta1: (TS22, RNA in situ) PMID:14681479
- Wnt10a: (TS22, RNA in situ) PMID:14681479
- Gsc: (TS22, RNA in situ) PMID:14681479
- Col1a2: (TS26, immunohistochemistry) PMID:34128978
- Ror1: (TS22, RNA in situ) PMID:14681479
- Man1a2: (TS22, RNA in situ) PMID:14681479
- Mccc1: (TS22, RNA in situ) PMID:14681479
- Kifc5b: (TS22, RNA in situ) PMID:14681479
- Clu: (TS22, RNA in situ) PMID:14681479
- Dipk2a: (TS20, RNA in situ) PMID:18651652
- Ube2k: (TS22, RNA in situ) PMID:14681479
- Tgm3: (TS22, RNA in situ) PMID:14681479
- Etfb: (TS22, RNA in situ) PMID:14681479
- Gcat: (TS22, RNA in situ) PMID:14681479
- Pold3: (TS22, RNA in situ) PMID:14681479
- Atp5pb: (TS22, RNA in situ) PMID:14681479
- Cdh11: (TS22, RNA in situ) PMID:14681479
- Tab2: (TS22, RNA in situ) PMID:14681479
- Thbs1: (TS23, RNA in situ) PMID:21267068; (TS26, RNA in situ) PMID:9373030
- Cox7a2: (TS22, RNA in situ) PMID:14681479
- Flnb: (TS21, knock-in reporter) PMID:17635842
- Ccn4: (TS20, RNA in situ) PMID:15331410
- Timp2: (TS22, RNA in situ) PMID:9285822
- Atp6v1d (ATPase, H+ transporting, lysosomal V1 subunit D): (TS22, RNA in situ) PMID:14681479
- Acaa1a: (TS22, RNA in situ) PMID:14681479
- Hspa5: (TS27, immunohistochemistry) PMID:21239500; (TS28, immunohistochemistry) PMID:21239500; 1 more
- Syt10: (TS22, RNA in situ) PMID:14681479
- Ntan1: (TS22, RNA in situ) PMID:14681479

Identifier: EMAPA:17680
Parent terms: is a craniocervical region bone; part of skeleton; part of head
Child terms with annotated genes: chondrocranium (747); temporal bone (350); vault of skull (258); viscerocranium (1338); basicranium (1); cranial cartilage (3)
